Gene list: INSM1
Species: Homo sapiens
Database: Harmonizome dataset JASPAR Predicted Transcription Factor Targets
Description: insulinoma-associated 1. Insulinoma-associated 1 (INSM1) gene is intronless and encodes a protein containing both a zinc finger DNA-binding domain and a putative prohormone domain. This gene is a sensitive marker for neuroendocrine differentiation of human lung tumors. [provided by RefSeq, Jul 2008] (NCBI Entrez Gene Database, 3642)
Link: http://www.ncbi.nlm.nih.gov/gene/3642
Set type: transcription factor
Association: target gene-transcription factor associations predicted using known transcription factor binding site motifs
Measurement: association by computational motif search

Genes (35):
- GTPBP6 (GTP binding protein 6)
- ZFP57 (ZFP57 zinc finger protein)
- GNL1 (G protein nucleolar 1)
- MIR3687-1
- LINC00685 (long independently transcribed non-coding RNA 685)
- LOC401242
- DDX39B (DExD-box helicase 39B)
- FCGR1BP (Fc gamma receptor Ib, pseudogene)
- HLA-E (major histocompatibility complex, class I, E)
- FLOT1 (flotillin 1)
- TCF19 (transcription factor 19)
- TRIM40 (tripartite motif containing 40)
- MIR3648-1 (microRNA 3648-1)
- GPHRB (golgi pH regulator B)
- BRD2 (bromodomain containing 2)
- SLC25A26 (solute carrier family 25 member 26)
- MILR1 (mast cell immunoglobulin like receptor 1)
- WASHC2A (WASH complex subunit 2A)
- CYP21A2 (cytochrome P450 family 21 subfamily A member 2)
- RFLNB (refilin B)
- REXO1L1P (REXO1 like 1, pseudogene)
- TRIM26 (tripartite motif containing 26)
- TNF (tumor necrosis factor)
- VARS1 (valyl-tRNA synthetase 1)
- NEU1 (neuraminidase 1)
- HCP5 (HLA complex P5)
- PRRC2A (proline rich coiled-coil 2A)
- ATP6V1G2-DDX39B (ATP6V1G2-DDX39B readthrough (NMD candidate))
- NBPF14 (NBPF member 14)
- HCG26 (HLA complex group 26)
- RNF39 (ring finger protein 39)
- EHMT2 (euchromatic histone lysine methyltransferase 2)
- REXO1L2P (REXO1 like 2, pseudogene)
- TNXB (tenascin XB)
- LSM2 (LSM2 homolog, U6 small nuclear RNA and mRNA degradation associated)
